Organism: Canis lupus familiaris
Source: Gene Ontology annotations
Aspect: cellular component
Evidence codes: IEA electronic annotation

Genes annotated directly: is active in, IEA (6):
- CPLX3 (complexin 3)
- CLTC (clathrin heavy chain)
- CACNB2 (calcium voltage-gated channel auxiliary subunit beta 2)
- ATP2B2 (ATPase plasma membrane Ca2+ transporting 2)
- DAG1 (dystroglycan 1)
- SH3GL2 (SH3 domain containing GRB2 like 2, endophilin A1)

GO term: photoreceptor ribbon synapse
A ribbon synapse between a retinal photoreceptor cell (rod or cone) and a retinal bipolar cell. These contain a plate-like synaptic ribbon.
Identifier: GO:0098684
Parent terms: is a ribbon synapse
